Disease: primary autosomal recessive microcephaly 29
Species: Saccharomyces cerevisiae S288C
Database: Alliance of Genome Resources disease annotations
Description: A primary autosomal recessive microcephaly that is characterized by small head circumference apparent at birth and associated with global developmental delay, impaired intellectual development, speech delay, and behavioral abnormalities and that has material basis in homozygous mutation in the PDCD6IP gene on chromosome 3p22.
Identifier: DOID:0051040
Synonyms: MCPH29
Parent terms: is a autosomal recessive primary microcephaly
Evidence codes: IEA electronic annotation

Associated genes (1):
- RIM20 (Rim20p): implicated via orthology, IEA based on PDCD6IP (Hsa)
